# transgene expression reduced male

Organism: Caenorhabditis elegans
Source: WormBase phenotype annotations

Any decrease in the intensity of expression of a gene product produced by exogenous DNA, exclusively in the male, that has been introduced into the organism compared to its expression in control animals.

Genes whose perturbation gives this phenotype (9):
- cdk-1 (Cyclin-dependent kinase 1): (RNAi) WBPaper00036019
- cyb-3 (G2/mitotic-specific cyclin-B3): (RNAi) WBPaper00036019
- dmd-3 (Doublesex- and mab-3-related transcription factor dmd-3): (allele) WBPaper00066158
- egl-46 (Transcription factor egl-46): (allele) WBPaper00006247
- egl-5 (Homeobox protein egl-5): (allele) WBPaper00024644
- hlh-2 (Helix-loop-helix protein hlh-2): (RNAi) WBPaper00033102
- nhr-67 (Nuclear hormone receptor family member nhr-67): (RNAi) WBPaper00035457
- sys-1 (Beta-catenin homolog sys-1): (RNAi) WBPaper00036019
- zen-4 (Kinesin-like protein): (RNAi) WBPaper00036019

Identifier: WBPhenotype:0001279
Parent terms: is a transgene expression reduced
